# Immunologic hypersensitivity

Organism: Homo sapiens
Source: Human Phenotype Ontology gene annotations

Immunological states where the immune system produces harmful responses upon reexposure to sensitizing antigens.

Genes with this phenotype in their diseases (19):
- C4A (complement C4A (Chido/Rodgers blood group)): Behçet disease (ORPHA:117, frequent)
- CCR1 (C-C motif chemokine receptor 1): Behçet disease (ORPHA:117, frequent)
- CDH3 (cadherin 3): Hypotrichosis with juvenile macular degeneration (ORPHA:1573, occasional)
- DNASE1L3 (deoxyribonuclease 1L3): Hypocomplementemic urticarial vasculitis (ORPHA:36412, occasional)
- ERAP1 (endoplasmic reticulum aminopeptidase 1): Behçet disease (ORPHA:117, frequent)
- FAS (Fas cell surface death receptor): Behçet disease (ORPHA:117, frequent)
- HLA-B (major histocompatibility complex, class I, B): Behçet disease (ORPHA:117, frequent)
- HLA-DPB1 (major histocompatibility complex, class II, DP beta 1): Chronic beryllium disease (ORPHA:133, very frequent)
- IFNGR1 (interferon gamma receptor 1): Behçet disease (ORPHA:117, frequent)
- IL10 (interleukin 10): Behçet disease (ORPHA:117, frequent)
- IL12A (interleukin 12A): Behçet disease (ORPHA:117, frequent)
- IL12A-AS1 (IL12A antisense RNA 1): Behçet disease (ORPHA:117, frequent)
- IL23R (interleukin 23 receptor): Behçet disease (ORPHA:117, frequent)
- KLRC4 (killer cell lectin like receptor C4): Behçet disease (ORPHA:117, frequent)
- MEFV (MEFV innate immunity regulator, pyrin): Behçet disease (ORPHA:117, frequent)
- SPINK5 (serine peptidase inhibitor Kazal type 5): Netherton syndrome (ORPHA:634, very frequent)
- STAT4 (signal transducer and activator of transcription 4): Behçet disease (ORPHA:117, frequent)
- TLR4 (toll like receptor 4): Behçet disease (ORPHA:117, frequent)
- UBAC2 (UBA domain containing 2): Behçet disease (ORPHA:117, frequent)

Further genes annotated to more specific terms (243):
ABCC9 ADA ADAMTSL2 AFF4 AGR2 AIRE ALDH3A2 ALG9 ALMS1 ALOX5 AMOTL1 ARL6 ARPC5 ARSL ARVCF ASXL1 BBIP1 BBS1 BBS10 BBS12 BBS2 BBS4 BBS5 BBS7 BBS9
BCL11B BICRA CAMK2B CARD10 CARD11 CARMIL2 CASP8 CBL CCDC28B CCL11 CD274 CDC42BPB CDK4 CDKN1C CDON CDSN CEACAM3 CEACAM6 CEP19 CEP290 CFAP418 CFAP54 CFTR CHD1 CIROZ
CLCA4 COMT COX4I2 CPN1 CREBBP CRELD1 CRIPTO CSTA CTLA4 DCTN4 DDX41 DISP1 DLL1 DOCK8 DPP9 DSG1 EDNRA ELN ELOVL4 EP300 ERCC2 ERI1 FBN1 FBXO11 FCGR2A
FGF8 FGFR1 FLG FOCAD FOXH1 FOXP1 FOXP2 FOXP3 GAS1 GCLC GGT1 GINS3 GLI2 GNB1 GNB2 GP1BA GP1BB GP9 GPR35 GRHL2 GSTM3 GUK1 HFE HIRA HLA-DQA1
HLA-DQB1 HLA-G HMGA2 HMOX1 HNMT HPD IDS IFT172 IFT27 IFT56 IFT74 IGF2 IGHG2 IGKC IL12RB1 IL13 IL6ST IPO8 IRF5 ITGAV ITPR3 IVNS1ABP JAK1 JMJD1C KCNN4
KDM6B KIT KRT74 LIFR LIG4 LMX1B LRBA LRRC7 LTBP3 LYN LZTFL1 MED12 MIA3 MIF MKKS MKS1 MLXIPL MMEL1 MST1 MTOR MUC7 NEK9 NFKB2 NKX2-1 NOD2
NODAL NPHP1 ODAD3 ODC1 OSBPL2 PEPD PEX5 PGM3 PLAG1 PLCG2 POLD3 PORCN POU2AF1 PSTPIP1 PTCH1 PTCRA PTGER2 RBM8A RELB RFX7 RIC1 RNU6ATAC RREB1 RUNX1 SATB2
SCAPER SCGB3A2 SCLT1 SCN4A SDCCAG8 SDHD SEC24C SEMA4D SERPINA1 SGSM3 SHH SIK3 SIX3 SLC11A1 SLC19A1 SLC26A9 SLC27A4 SLC6A14 SLC9A3 SMAD2 SMAD3 SOCS1 SOX6 SPIB SPTBN1
SRCAP SRSF2 STAT3 STAT5B STAT6 STX1A STXBP1 SUFU TALDO1 TBC1D7 TBCK TBK1 TBX1 TBX21 TCF4 TCP1 TET2 TGFB1 TGFB2 TGFB3 TGFBR1 TGFBR2 TGIF1 TGM5 TM2D3
TNF TNFSF15 TNPO3 TRAF3 TRAIP TRIM32 TTC8 UBAP2L UFD1 UNC13A UNC45A USP7 VPS51 WAC WDPCP WDR11 ZIC2 ZNF699

Identifier: HP:0100326
Parent terms: is a Abnormality of immune system physiology
Child terms with annotated genes: Asthma (185); Celiac disease (62); Allergy (50); Anaphylactic shock (9)
